Organism: Homo sapiens
Source: Harmonizome dataset COMPARTMENTS Curated Protein Localization Evidence Scores
Set type: cellular component
Association: protein-cellular component associations by integrating evidence from manual literature curation
Measurement: association by literature curation

Genes (15):
- COL14A1 (collagen type XIV alpha 1 chain)
- SMOC2 (SPARC related modular calcium binding 2)
- EGFLAM (EGF like, fibronectin type III and laminin G domains)
- TNC (tenascin C)
- ADAMTSL4 (ADAMTS like 4)
- ABI3BP (ABI family member 3 binding protein)
- CCDC80 (coiled-coil domain containing 80)
- VWC2 (von Willebrand factor C domain containing 2)
- ECM2 (extracellular matrix protein 2)
- NAV2 (neuron navigator 2)
- MAMDC2 (MAM domain containing 2)
- KAZALD1 (Kazal type serine peptidase inhibitor domain 1)
- VWA1 (von Willebrand factor A domain containing 1)
- C6orf15 (chromosome 6 open reading frame 15)
- VIT (vitrin)

Set: interstitial matrix
A type of extracellular matrix found in interstitial connective tissue, characterized by the presence of fibronectins, proteoglycans, and types I, III, V, VI, VII and XII collagens. (Gene Ontology, GO_0005614)
